# protein C inhibitor-KLK3 complex

Organism: Mus musculus
Source: Gene Ontology annotations
Aspect: cellular component
Evidence codes: IEA electronic annotation; ISO sequence orthology; ISS sequence or structural similarity

A heterodimeric protein complex that contains protein C inhibitor (SERPINA5) and prostate-specific antigen (KLK3); formation of the complex inhibits the serine protease activity of prostate-specific antigen.

Genes annotated directly (1):
- Serpina5 (serine (or cysteine) peptidase inhibitor, clade A, member 5): part of, ISS; IEA; ISO

Identifier: GO:0036029
Synonyms: PCI-KLK3 complex; plasma serine protease inhibitor-KLK3 complex; protein C inhibitor-kallikrein-3 complex; protein C inhibitor-prostate-specific antigen complex; serpin A5-KLK3 complex; SERPINA5-KLK3 complex
Parent terms: is a serine protease inhibitor complex
